# Mouse 261 L6 Car3

Organism: Mus musculus
Source: Enrichr library Allen Brain Atlas 10x scRNA 2021
Set type: marker genes of a cell type
Resource: https://portal.brain-map.org/

Up-regulated or higher (406):
Rps19bp1, Mfap1a, Zfp871, Rpp21, Ndufc2, Psmd14, Fam220a, Rnf5, Pcsk1, Senp2, Rnf166, Psma3, Flot2, Rab5if, Mrpl13, Jkamp, Atmin, Smc6, Pole4, Eny2, Mir9-3hg, Upf3a, Mrpl14, Rab35, Por,
Rabac1, Dph3, Tmem60, Sergef, Txn1, Slc35b1, Nt5c3, Mgat5b, Snrpe, Saysd1, Zfp664, Mtln, Noct, Cinp, Rasl10b, Garem1, Septin6, Ap1ar, Ltap1, Chchd1, Efcab8, Cep20, Ppp1r1a, Tmem147, Tmem121b,
Triap1, Rabif, Dock1, Mapk6, Rab24, Tspan31, 2310011J03Rik, Lnx1, Pdp1, 1500009L16Rik, Ufc1, Lsm12, Gm21454, Sacm1l, P4ha1, Chst2, Esf1, Borcs7, Manf, Jpt1, Dmac1, Psmd11, Samd4b, Lrrc58, Sec61b,
Actb, Trir, Zcchc9, Dtymk, Dnajb5, Stk32c, Plpp5, Insyn2a, Psma1, Dag1, Ctdspl, Lsm3, Pfkfb2, Pak6, Kcnv1, Lsm7, Ythdf1, Fosl2, Agpat4, Spry2, Edf1, Actn4, Aurkaip1, Hikeshi, Psenen,
Drd1, Glrx3, Ube2j2, Sri, Atosb, Paqr9, Jtb, Cdk13, Mrpl57, Mfhas1, Rasl11b, Mrpl54, Rab5c, Osbpl10, Cfap36, Ca12, Capns1, Rexo2, Prr7, Marchf5, Ube2a, Abhd2, Csnk2a2, Ppa2, Nsun2,
Mrpl36, 2810455O05Rik, Ptp4a1, Uap1, Ciao2b, Scand1, Ddhd1, Plekhj1, Supt4a, Cyfip1, Sertad2, Smim12, Commd6, Tln1, Cbfa2t3, Tex261, Cystm1, Dot1l, Taf5l, Acbd6, Ift43, Zfp617, Dusp14, Ing2, Pmepa1,
Tmem50a, Smyd2, Cisd2, Eif3c, Mrpl33, Gfra1, Rasa3, Emc4, Slmap, Arl4a, Crem, Ddit3, Bloc1s4, Polr2f, Xist, Rnf4, Nr2c2ap, Ndufaf8, Fhl2, Cdc26, Slc9a5, Golt1b, Sh3gl3, Irak1bp1, Hsf2,
Grpel1, Sec14l2, Anapc16, Pdgfa, Psme3, Ankrd40, Tm2d2, Kctd10, Frmd6, Dnlz, Mrps34, Cops7b, Arl1, Otud1, Sarnp, Zmiz2, Tmem160, Bok, Ppp2r3c, Tmem126a, Coa5, Srxn1, Dpm2, Dgcr6, Gadd45b,
Serp1, Runx2, Wdr83os, Rab40b, Odc1, Znrd2, Sstr2, Thap7, Fam32a, Bace1, Alkbh6, Tsc22d2, Ssbp4, Dhx30, Krt10, Cacfd1, Kcna1, Cbln1os, 2410004B18Rik, Sec61bl, Efnb2, Msmo1, Psmb7, Cdv3, Slitrk1,
Bcl9, Lamtor4, Acd, Cbfa2t2, Dad1, Pfdn6, Slc24a5, Stat3, Ifrd1, Junb, Sft2d1, Agpat3, Arc, Rnf114, Spcs1, Arl16, Sqle, Atl3, Nras, Rbis, Cul4b, Mapk1ip1l, Tmf1, Dipk2a, Tlcd2,
Srpra, Auh, Ndufb6, Cacul1, Cmc2, Sde2, Stt3b, Mettl16, Brd2, Dcun1d4, Emc6, Myo10, Add3, Fabp3, Ranbp1, Gfm1, Tor1a, Sra1, Tmem263, Rnf126, Bod1, Agpat1, Ap4s1, Banf1, Ntng2,
Gnb4, Ciao2a, Bdnf, Rnf10, Mrpl20, Entr1, Hypk, Uqcrb, Dut, Med15, Cdipt, Ppp1r11, Aida, Lsm2, Ap1g1, Myef2, Dusp6, Il17ra, Pip4k2c, Csnk2a1, Cotl1, Mrpl12, Ier3, Axin2, Tmem11,
Whr1, Usp31, Sf3b5, B3glct, Rala, Dcun1d5, Katnal1, Gm39317, Btg1, Coro1a, Pdrg1, Kdm6b, Xbp1, Ark2n, Ufm1, Erh, Mcl1, Sema4f, Rpl36al, Mrpl32, Srsf9, Sptssa, Cuta, Med13, Zc3h12c,
Snapc5, Mrps18a, Mrpl48, Tspan17, Gtpbp4, Pcbp1, Col11a1, Glce, Kdg4, Ttl, Sfmbt2, Slc25a14, Eif1ad, Denr, Dpy30, Far2, Vma21, Gm15398, Atp6v1h, Nol4l, Txndc17, Ubl4a, Rwdd1, Wdr45b, Acot13,
Ndufb2, Commd3, Drc3, Ivns1abp, Polr3k, Cops7a, Sigmar1, Polr2j, Serf1, Llph, Lysmd4, Snx16, Gng4, Ndufa1, Mettl9, Inpp5a, Gm16062, Nrdc, Usp13, Lysmd2, Hnrnpll, Nup35, Dctn3, Yrdc, Synm,
Ndufb11, Srp19, Ckap4, Tmem14a, Snrpd1, Tet3, Ndel1, Smim30, Nudt9, Tmem165, Elp5, Gpd1l, Gm8186, Lsm1, Fmnl1, Gm49164, Cep85, Tmem41a, Gnao1, Paip1, Mia3, Socs2, Cux1, Rgs2, Sh3d19,
Cfap298, Ndufs8, Csnk2a1-ps3, Hace1, Tmem127, Egln2

Down-regulated or lower (25):
- Elmod1 (ELMO/CED-12 domain containing 1)
- Lrfn5 (leucine rich repeat and fibronectin type III domain containing 5)
- Slc35f1 (solute carrier family 35, member F1)
- Ntm (neurotrimin)
- Mast4 (microtubule associated serine/threonine kinase family member 4)
- Runx1t1 (RUNX1 translocation partner 1)
- Dpp10 (dipeptidylpeptidase 10)
- Ftx (Ftx transcript, Xist regulator, non-protein coding)
- Rit2 (Ras-like without CAAX 2)
- Dpp6 (dipeptidylpeptidase 6)
- Stag2 (STAG2 cohesin complex component)
- Rps18 (ribosomal protein S18)
- Tnrc6b (trinucleotide repeat containing 6b)
- Mpped1 (metallophosphoesterase domain containing 1)
- Bicral (BRD4 interacting chromatin remodeling complex associated protein like)
- Tcf4 (transcription factor 4)
- Dab1 (disabled 1)
- Pdxp (pyridoxal (pyridoxine, vitamin B6) phosphatase)
- Timp2 (tissue inhibitor of metalloproteinase 2)
- Castor2 (cytosolic arginine sensor for mTORC1 subunit 2)
- Dennd1a (DENN domain containing 1A)
- Gpr158 (G protein-coupled receptor 158)
- Tasor (transcription activation suppressor)
- Farp1 (FERM, ARH/RhoGEF and pleckstrin domain protein 1)
- Rims2 (regulating synaptic membrane exocytosis 2)
